PRKAA1 (protein kinase AMP-activated catalytic subunit alpha 1)
Homo sapiens, KEA3, Cheng.KSIN library

Content: kinase-substrate interactions compiled by Cheng and colleagues

Substrates (41):
NOS3, CSNK1E, PPP2R5C, PRKACA, RAD51, ACACB, PPP1R3C, HCLS1, ZNF692, PPP2R1A, EP300, ACACA, PFKFB3, PPP2R1B, CTBP1, CSDE1, SLC12A1, TP53, HDAC5, HNF4A, MAPK12, CFTR, CDKN1B, KLC1, TNNI3,
ULK1, RIPK3, MAPT, GFPT1, CDK2, RPTOR, VASP, LIPE, KPNA2, RRN3, GBF1, MAPK8, TBC1D1, PRKAB1, KLC2, PFKFB2
